Organism: Mus musculus
Source: MSigDB 2026.2.Mm, Reactome pathways

Members (27):
Actg1, Actl6a, Arid1a, Bcl11a, Bcl11b, Bcl7a, Bcl7b, Bcl7c, Bicra, Bicral, Brd7, Brd9, Dpf1, Dpf2, Dpf3, Pbrm1, Phf6, Smarca4, Smarcb1, Smarcc1, Smarcc2, Smarcd1, Smarcd2, Smarcd3, Smarce1,
Ss18, Ss18l1

Gene list: REACTOME_SWI_SNF_CHROMATIN_REMODELERS
SWI/SNF chromatin remodelers
Exact source: R-MMU-9932451
